junctional epidermolysis bullosa non-Herlitz type
Mus musculus, Rat Genome Database disease ontology annotations

A junctional epidermolysis bullosa characterized by skin and mucosal blistering, nail dystrophy or nail absence and enamel hypoplasia and that has material basis in homozygous or compound heterozygous mutation in several genes including COL17A1, ITGB4 and the 3 genes that encode the subunits of laminin-5: LAMA3, LAMB3, and LAMC2. The non-Herlitz type is less severe than the related Herlitz type of junctional epidermolysis bullosa.

Identifier: DOID:0060738
Synonyms: epidermolysis bullosa junctionalis, Disentis type; epidermolysis bullosa junctionalis, non-Herlitz type; epidermolysis bullosa junctionalis, severe nonlethal; generalized junctional epidermolysis bullosa, non-Herlitz type; JEB-nH gen; JEN-nH
Parent terms: is a autosomal recessive disease; is a junctional epidermolysis bullosa
Child terms with annotated genes: Junctional Epidermolysis Bullosa 4, Intermediate (1); Junctional Epidermolysis Bullosa 1A, Intermediate (4); Junctional Epidermolysis Bullosa 2A, Intermediate (1); Junctional Epidermolysis Bullosa 3A, Intermediate (1); Junctional Epidermolysis Bullosa 5A, Intermediate (1)
Evidence codes: IAGP association of genotype and phenotype; ISO sequence orthology

Genes annotated directly (5):
- Col17a1 (collagen, type XVII, alpha 1): IAGP from MouseDO; ISO from ClinVar PMID:12813757; ISO from CTD PMID:24550734
- Itgb4 (integrin beta 4): IAGP from MouseDO
- Lama3 (laminin, alpha 3): IAGP from MouseDO; ISO from ClinVar PMID:10366601
- Lamb3 (laminin, beta 3): IAGP from MouseDO; ISO from CTD; ISO from ClinVar PMID:10577906
- Lamc2 (laminin, gamma 2): IAGP from MouseDO; ISO from CTD PMID:24550734; ISO from ClinVar PMID:25741868
